# RP11-834C11.10

Organism: Homo sapiens
Source: miEAA, NPInter mature

microRNAs (1):
- hsa-miR-106a-3p
